MiDAC complex subunits
Homo sapiens, HGNC gene groups

MiDAC is one of seven distinct, large multi-protein complexes that recruit class I histone deacetylases to the genome to regulate gene expression. References: PMID:32591534.

Identifier: HGNC group 2103
Parent terms: subgroup of Class I HDAC complexes

Members (4):
MIDEAS, HDAC2, HDAC1, DNTTIP1
